Gene list: PMC2565686__F6
Species: Homo sapiens
Database: Harmonizome dataset PFOCR Pathway Figure Associations 2023
Description: Merger of the interaction maps for the three human proteins ING1, MEKK, and p38a (p38MAPK) based on empirical data retrieved from the STRING database (Pathway Figure Optical Character Recognition, )
Study: PMC2565686
Link: https://pfocr.wikipathways.org/figures/PMC2565686__F6.html
Set type: pathway

Genes (92):
- ANXA2 (annexin A2)
- ATF1 (activating transcription factor 1)
- ATF2 (activating transcription factor 2)
- AXIN1 (axin 1)
- BRMS1 (BRMS1 transcriptional repressor and anoikis regulator)
- BRMS1L (BRMS1 like transcriptional repressor)
- BUB1B (BUB1 mitotic checkpoint serine/threonine kinase B)
- CASP3 (caspase 3)
- CD36 (CD36 molecule (CD36 blood group))
- CD40 (CD40 molecule)
- CDC25B (cell division cycle 25B)
- CDC25C (cell division cycle 25C)
- CDC42 (cell division cycle 42)
- CREB1 (cAMP responsive element binding protein 1)
- CREBBP (CREB binding lysine acetyltransferase)
- CSNK2A2 (casein kinase 2 alpha 2)
- CSNK2B (casein kinase 2 beta)
- DDIT3 (DNA damage inducible transcript 3)
- DIXDC1 (DIX domain containing 1)
- DMAP1 (DNA methyltransferase 1 associated protein 1)
- DUSP1 (dual specificity phosphatase 1)
- DUSP10 (dual specificity phosphatase 10)
- DUSP16 (dual specificity phosphatase 16)
- DUSP2 (dual specificity phosphatase 2)
- DUSP4 (dual specificity phosphatase 4)
- DUSP7 (dual specificity phosphatase 7)
- DYRK1B (dual specificity tyrosine phosphorylation regulated kinase 1B)
- ELK1 (ETS transcription factor ELK1)
- ELK4 (ETS transcription factor ELK4)
- EP300 (EP300 lysine acetyltransferase)
- FOS (Fos proto-oncogene, AP-1 transcription factor subunit)
- FYN (FYN proto-oncogene, Src family tyrosine kinase)
- GADD45A (growth arrest and DNA damage inducible alpha)
- GADD45B (growth arrest and DNA damage inducible beta)
- GADD45G (growth arrest and DNA damage inducible gamma)
- GATA3 (GATA binding protein 3)
- GMFB (glia maturation factor beta)
- GRB2 (growth factor receptor bound protein 2)
- GZMA (granzyme A)
- HDAC1 (histone deacetylase 1)
- HDAC2 (histone deacetylase 2)
- IL1B (interleukin 1 beta)
- ING1 (inhibitor of growth family member 1)
- JUN (Jun proto-oncogene, AP-1 transcription factor subunit)
- KRT18 (keratin 18)
- MAP2K3 (mitogen-activated protein kinase kinase 3)
- MAP2K4 (mitogen-activated protein kinase kinase 4)
- MAP2K6 (mitogen-activated protein kinase kinase 6)
- MAPK11 (mitogen-activated protein kinase 11)
- MAPK13 (mitogen-activated protein kinase 13)
- MAPKAPK2 (MAPK activated protein kinase 2)
- MAPKAPK5 (MAPK activated protein kinase 5)
- MAX (MYC associated transcriptional regulator X)
- MEF2A (myocyte enhancer factor 2A)
- MEF2C (myocyte enhancer factor 2C)
- MKNK1 (MAPK interacting serine/threonine kinase 1)
- MKNK2 (MAPK interacting serine/threonine kinase 2)
- MRGBP (MRG domain binding protein)
- MYC (MYC proto-oncogene, bHLH transcription factor)
- MYOD1 (myogenic differentiation 1)
- NCOR2 (nuclear receptor corepressor 2)
- PCNA (proliferating cell nuclear antigen)
- PLA2G1B (phospholipase A2 group IB)
- PML (PML nuclear body scaffold)
- PTK2B (protein tyrosine kinase 2 beta)
- PTPN11 (protein tyrosine phosphatase non-receptor type 11)
- PTPN6 (protein tyrosine phosphatase non-receptor type 6)
- PTPN7 (protein tyrosine phosphatase non-receptor type 7)
- RAC1 (Rac family small GTPase 1)
- RAC2 (Rac family small GTPase 2)
- RACGAP1 (Rac GTPase activating protein 1)
- RB1 (RB transcriptional corepressor 1)
- RBBP4 (RB binding protein 4, chromatin remodeling factor)
- RBBP7 (RB binding protein 7, chromatin remodeling factor)
- RELA (RELA proto-oncogene, NF-kB subunit)
- RPS6KA4 (ribosomal protein S6 kinase A4)
- RUNX2 (RUNX family transcription factor 2)
- SAP30 (Sin3A associated protein 30)
- SIN3A (SIN3 transcription regulator family member A)
- SP1 (Sp1 transcription factor)
- SPAG9 (sperm associated antigen 9)
- STAT1 (signal transducer and activator of transcription 1)
- TNF (tumor necrosis factor)
- TP53 (tumor protein p53)
- TRAF1 (TNF receptor associated factor 1)
- YWHAB (tyrosine 3-monooxygenase/tryptophan 5-monooxygenase activation protein beta)
- YWHAE (tyrosine 3-monooxygenase/tryptophan 5-monooxygenase activation protein epsilon)
- YWHAG (tyrosine 3-monooxygenase/tryptophan 5-monooxygenase activation protein gamma)
- YWHAH (tyrosine 3-monooxygenase/tryptophan 5-monooxygenase activation protein eta)
- YWHAQ (tyrosine 3-monooxygenase/tryptophan 5-monooxygenase activation protein theta)
- YWHAZ (tyrosine 3-monooxygenase/tryptophan 5-monooxygenase activation protein zeta)
- ZAP70 (zeta chain of T cell receptor associated protein kinase 70)
